# cAMP-mediated signaling

Organism: Homo sapiens
Source: Harmonizome dataset GO Biological Process Annotations 2025
Set type: biological process
Association: gene-biological process associations from curated gene annotations
Measurement: association by literature curation

Any intracellular signal transduction in which the signal is passed on within the cell via cyclic AMP (cAMP). Includes production of cAMP, and downstream effectors that further transmit the signal within the cell. (Gene Ontology, GO_0019933)

Genes (25):
- CAP1 (cyclase associated actin cytoskeleton regulatory protein 1)
- CGAS (cyclic GMP-AMP synthase)
- PDE10A (phosphodiesterase 10A)
- PDE11A (phosphodiesterase 11A)
- PDE1A (phosphodiesterase 1A)
- PDE1B (phosphodiesterase 1B)
- PDE1C (phosphodiesterase 1C)
- PDE2A (phosphodiesterase 2A)
- PDE3A (phosphodiesterase 3A)
- PDE3B (phosphodiesterase 3B)
- PDE4A (phosphodiesterase 4A)
- PDE4B (phosphodiesterase 4B)
- PDE4C (phosphodiesterase 4C)
- PDE4D (phosphodiesterase 4D)
- PDE5A (phosphodiesterase 5A)
- PDE6A (phosphodiesterase 6A)
- PDE6B (phosphodiesterase 6B)
- PDE6C (phosphodiesterase 6C)
- PDE7A (phosphodiesterase 7A)
- PDE7B (phosphodiesterase 7B)
- PDE8A (phosphodiesterase 8A)
- PDE8B (phosphodiesterase 8B)
- PDE9A (phosphodiesterase 9A)
- RAPGEF2 (Rap guanine nucleotide exchange factor 2)
- TMPRSS4 (transmembrane serine protease 4)

Link: http://amigo.geneontology.org/amigo/term/GO:0019933
